Phenotype: ocellus rhabdomere
Species: Drosophila melanogaster
Database: FlyBase phenotype annotations (phenotypic class, or the anatomical structure affected)
Description: Rhabdomere of the adult ocellus. In contrast to the ones in the compound eye, it is open on its distal lateral surface.
Identifier: FBbt:00004243
Parent terms: is a rhabdomere; part of ocellar retinula cell

Genes whose perturbation gives this phenotype (4):
- crb (crumbs): crb<11A22> PMID:22608020; crb<8F105> PMID:22608020
- rdgB (retinal degeneration B): rdgB<2> PMID:8601298
- norpA (no receptor potential A): norpA<EE5> PMID:2500507
- rdgA (retinal degeneration A): rdgA<3> PMID:8601298; rdgA<1> PMID:2500507
